# Chorioretinal Atrophy

Organism: Homo sapiens
Source: Harmonizome dataset DisGeNET Gene-Disease Associations
Set type: disease
Association: gene-disease associations curated from genetic association studies
Measurement: genetic association by data aggregation from genome-wide association and other genetic association studies

Atrophy of the choroid and retinal layers of the fundus. (Human Phenotype Ontology, HP_0000533)

Genes (23):
- ABCA4 (ATP binding cassette subfamily A member 4)
- CDH3 (cadherin 3)
- CHM (CHM Rab escort protein)
- CRX (cone-rod homeobox)
- CYP4V2 (cytochrome P450 family 4 subfamily V member 2)
- ERG (ETS transcription factor ERG)
- FSCN2 (fascin actin-bundling protein 2, retinal)
- HADHA (hydroxyacyl-CoA dehydrogenase trifunctional multienzyme complex subunit alpha)
- IMPG2 (interphotoreceptor matrix proteoglycan 2)
- ISG15 (ISG15 ubiquitin like modifier)
- JAG1 (jagged canonical Notch ligand 1)
- LRP2 (LDL receptor related protein 2)
- NDE1 (nudE neurodevelopment protein 1)
- NOC2L (NOC2 like nucleolar associated transcriptional repressor)
- OAT (ornithine aminotransferase)
- PAX2 (paired box 2)
- PRKCSH (PRKCSH beta subunit of glucosidase II)
- PRPH2 (peripherin 2)
- RPE (ribulose-5-phosphate-3-epimerase)
- SAG (S-antigen visual arrestin)
- SLC25A15 (solute carrier family 25 member 15)
- VCAN (versican)
- VEGFA (vascular endothelial growth factor A)

Link: https://www.disgenet.org/browser/0/1/0/C4048273
